Set: Entropion
Species: Homo sapiens
Database: Enrichr library Jensen DISEASES
Set type: genes associated with a disease
Resource: http://diseases.jensenlab.org/

Genes (12):
- CCS (copper chaperone for superoxide dismutase)
- DRD5 (dopamine receptor D5)
- FOXD3 (forkhead box D3)
- GJB4 (gap junction protein beta 4)
- KANTR (KANTR integral membrane protein)
- LAX1 (lymphocyte transmembrane adaptor 1)
- MYO3B (myosin IIIB)
- NLN (neurolysin)
- PRCD (photoreceptor disc component)
- SRCIN1 (SRC kinase signaling inhibitor 1)
- TIE1 (tyrosine kinase with immunoglobulin like and EGF like domains 1)
- ZC3H12C (zinc finger CCCH-type containing 12C)
